Gene list: prosomere 1
Species: Mus musculus
Database: Enrichr library Allen Brain Atlas
Set type: genes expressed above or below the brain average in a brain structure
Resource: http://www.brain-map.org/

Up-regulated or higher (301):
Snx29, Rnase11, Irx2, Ramp3, En1, Slc24a1, Nsun7, Tab2, C1ql2, Chrna4, Ttn, Spin4, Or51b6, Tacr3, St3gal6, Cd83, Bbs10, Epha1, Lyg2, Adra2b, Otoa, Pcgf6, Plb1, Lrrtm4, Nudt13,
Ttll10, Zfpm2, Slc6a11, Ly6d, Kif26b, Dpy19l2, Ptpn11, Zdhhc22, Cxcl5, Chrnb3, Pax3, REG1B, Lix1, Tlr3, Ubqlnl, Fxyd3, Bcl7a, Mfng, Itgae, Or2b11, Crlf1, Ugt1a1, Lrrc3b, Slitrk6, Nlrc5,
Riiad1, Postn, Slc25a34, Gdpd4, Slc66a2, Snapc2, Rnaseh2b, Tst, Lss, Slc4a7, Trim11, Spdef, Insl6, Chordc1, Thada, Smarcd2, Pitx2, ZNF726, Pcgf5, Or4q3, Pigl, Rasl10a, ZNF566, Rfx7, Rwdd3,
Emg1, Cdhr4, Clvs2, C1ORF106, Ddc, Slc6a3, Btbd16, Spsb2, Htr4, Psd4, Krt81, Glis3, Ntsr1, Poc1b, Agxt2, Gucy2c, Tdo2, Nsun4, Tcf7l2, Ntng1, Otop3, Ddx4, Irf6, Bnip2, Gabra4,
Krtdap, Myom1, Ybey, Pou4f3, Epha2, Trim55, Pdcd1lg2, Tnc, Epha8, Pabir2, Slc7a13, Cyp7b1, Prdm5, Tbc1d22a, Cachd1, Cdh19, Slc13a2, Cys1, ZNF226, Slc17a6, Stx5a, Rasl11a, Ciita, Chrna1, Vwa3a,
Exd1, Rfx6, Srek1, Phex, Pros1, Trpc6, Foxa1, Npr1, Plcl1, Rassf1, Odad2, Slfnl1, Tex13b, Nfkb2, Vav3, Laptm5, Kcnh8, Trim8, Cldnd2, Dcakd, Lhfpl2, Map3k14, Col16a1, Kcnd3, Enkur,
Tanc1, Th, Invs, Sdc2, Ippk, Ehd1, Slc7a11, Il10, Rnase9, Epha7, Myo1h, Hephl1, Acmsd, Zfp580, Slc35h1, Prc1, Fyco1, Colec10, Fam161b, Stxbp6, Mboat1, Tnnt1, Iqgap2, Nell1, Lct,
Kdm4c, Nxt2, Ffar3, Marchf11, Nt5e, Col15a1, Dbx1, Ptger3, Ccdc85a, Tubgcp3, Mtmr12, Spo11, Lefty2, Cygb, Taar5, C8ORF76, Twist2, Gtsf1, Gpc4, Olfm4, Fzd5, Trit1, Ucn, Ankrd44, Sema5b,
Pde6c, Zfp14, Arsj, Ppm1n, Adgrv1, Pds5a, Hgd, C19ORF38, Grid2ip, Mettl15, Plekhg1, Csrp1, Teddm1a, F2r, Ang, Chrna3, Or52i2, Klhl1, Tcp11l2, Glra3, Zfp467, Ush2a, Sp1, Wipi1, Slc18a2,
Gpbp1, Ppp1r11, Zbtb6, St18, Tdp1, Phip, Kntc1, Smoc2, Slc25a41, B3gat3, Stag3, Cdc23, Cry1, Slco4c1, Npr2, Btn2a2, Pkib, Fcrl1, Tmem239, Tph1, Irag1, C1ORF189, Npas1, Dnaaf19, Rln1,
Nr2e3, Clptm1l, C9ORF9, Mcm6, Prox1, Hes3, Ntn1, Isl2, Ikzf4, Nrip2, Grin2d, Awat2, ZNF606, Ccbe1, Actl9, Rgs16, Vwa3b, Ddx41, Serpini2, Gpr151, Cavin4, Gch1, Upk3a, Bend6, Carmil1,
Aldh1a1, Gys2, Fnip2, Vps13c, Rnf141, Tnf, Zbbx, Ranbp6, Batf3, Nr3c2, Ppie, Dsg4, SLCO1B3, Or6n1, Sipa1l3, Gbp6, Apoc4, Esrrb, Dsp, Tmprss3, Amtn, Crebzf, Spink1, Slc29a1, Sema3f,
Trpm1

Down-regulated or lower (300):
Abhd2, Abtb1, Acap3, Actn4, Adam19, Adamts9, Adgrg3, Adrm1, Prg3, AKR1C3, Alpk2, AMELY, Anxa7, Apln, Aqp2, Ar, Arhgap26, Arhgdia, Armc8, Arpc2, Arx, Atg12, B3galt1, B3gnt7, Bahcc1,
Bcorl1, Bcr, Bmp3, Boc, Btla, C10ORF90, C11ORF57, C17ORF70, C19ORF10, C19ORF60, C20ORF194, C21ORF59, C3ORF38, Capza3, Ccdc80, Ccdc83, Ccna2, Cd274, Cd6, Cd72, Cdc34, Cdrt4, Cdx2, Cdyl2, Cebpe,
Cfap263, Chmp1a, Chrm4, Chst4, Chsy3, Cldn9, Clec11a, Clic5, Cnot1, Cnot4, Cntd1, Col7a1, Creb1, Crh, Crhr2, Crk, Csnk2b, Ctdspl, Cyb5r1, Dbx2, Dcaf15, Ddah2, Derl3, Dhh, Dhrs11,
Dhrs7, Dhx34, Dlx1, Dlx2, Dnd1, Dpep3, Dpp3, Eef1akmt1, Ehd2, Eif2ak1, Eif4ebp3, Eloc, Eps8l1, Eps8l3, Ess2, Etnk2, Etv6, Exoc3l2, Exosc6, F7, Fam124a, Fam149b, Fancg, Fbxo46, Fgd2,
Fgfrl1, Fosl2, Foxd3, Foxl1, Fuca2, Furin, Gadd45b, Gadd45g, Galr3, Gm2a, Golga7b, Gpr176, Gpr45, Gpr88, Grk5, Gstm3, Gtf3c4, Hand1, Hic1, Hipk3, HIST1H2BI, Hivep3, Homer2, Homer3, Hoxa3,
Hoxa7, Hoxb8, Hoxc13, Hpcal1, Hpgds, Hs6st3, Hsd17b10, Hsd17b14, Htr3a, Ift27, Ift74, Il1rl2, Il20ra, Il2rb, Inppl1, Ints11, Ints7, Ipo13, Katnal2, KIAA0247, Kit, Kng1, Krt23, Krt35, Larp1,
Lcor, Lgals12, Lins1, Lrrc8a, Lrriq1, Lyar, Maco1, Mamstr, Map3k11, Mapre1, Marchf7, Mbnl3, Mcrs1, Med23, Mepe, Mid1, Mindy4, Mnx1, MORC2, Mrps23, Msh4, Msln, Mucl3, Mylpf, Myo9b,
Nab2, Nagk, Napa, Ndst1, Nfe2, Niban1, Arc, Npffr2, Nphp4, Nphs2, Nr2f6, Nras, Nsd1, Nuak1, Nudt16, Otol1, Pag1, Parp14, Patl1, Pax4, Pcdhac2, Pcna, Pcsk9, Pctp, Pde11a,
Pex5, Pigk, PIH1D3, Pitpnm3, Plbd1, Plpp7, Pnrc2, Polr1d, Polr1h, Polr3c, Ppp1r3g, Ppp6c, Prkci, Psen1, Psen2, Psmd12, Ptch1, Ptprg, Ptprr, Pttg1ip, Pxn, Rab22a, Rab3b, Rasd2, Rassf7,
Rbm19, Rc3h1, Rdh12, Rfc3, Rps6ka5, Rtl5, S100a10, Sart1, Satb2, Sbsn, Sdf2l1, Seh1l, Sema3a, Six1, Slc30a4, Slc35f5, Slc3a2, Slc5a1, Slc68a1, Slc7a1, Slco1c1, Snai2, Snrnp27, Snx8, Spaca4,
Spata16, Srsf11, Ssh2, Stk10, Stk40, Stn1, Stx11, Surf4, Tbl1x, Tbpl1, Tbx3, Tead4, Terf1, Tex22, Thap2, Thrb, Tlx2, Tm2d2, Tm6sf1, Tmem215, Tmem88, Tmem97, Tns4, Tomm70a, Lcp1,
Trarg1, Trhde, Tsen34, Tusc2, Tut1, Txn1, Txndc15, Uba7, Ubl5, Uggt2, Utrn, Vars2, Vps72, Wdr76, Xirp1, Yap1, Yy1, Zbtb24, Zbtb46, Zc3h14, Zc3h6, Zdhhc13, Zfp346, Zfp516, Znrf2
